Phenotype: impaired branching involved in preterminal bronchiole morphogenesis
Species: Mus musculus
Database: Mouse Genome Informatics, Mammalian Phenotype annotations of single-gene genotypes
Description: partial or complete failure of the process in which the branched structure of the preterminal bronchioles are generated and organized
Identifier: MP:0011030
Parent terms: is a abnormal branching involved in preterminal bronchiole morphogenesis

Genes whose perturbation gives this phenotype (2):
- Fgf10 (fibroblast growth factor 10): Fgf10<tm1Wss>/Fgf10<tm1Wss> PMID:9784490
- Igf2r (insulin-like growth factor 2 receptor): Igf2r<tm1.1Rlj>/Igf2r<+> PMID:12507915
